# rostral group of intralaminar nuclei, left

Organism: Homo sapiens
Source: Harmonizome dataset Allen Brain Atlas Adult Human Brain Tissue Gene Expression Profiles
Set type: tissue
Association: gene-tissue associations by differential expression of gene across tissues
Measurement: gene expression by microarray

High expression (628):
SLC7A3 NOD2 PTHLH ADAMTSL1 TINCR NKD1 ADGRG6 SLC38A8 GDF10 GPA33 AKR1C3 FZD9 C1orf94 SMCO2 WNT2 PDCD1 AKR1C1 CYLD HABP2 WLS COL10A1 TP53I3 NTS HMCN1 LOC440434
KLHL41 NTNG1 PTPN3 CD247 RBPMS2 HRH3 FRAS1 TBK1 SLC8A3 STXBP6 CCDC68 TLK1 TCF7L2 TOX3 HES4 FAM20A RDH12 RCC2 POLRMT MED19 MYBPC2 STPG1 KIAA0319 TMEM41A DDAH1
SLC23A2 ADGRA1 CRH ANGPTL6 MCF2 ATAD2 RGS16 TGFBI ATP2C1 HEBP2 RNF220 SH3KBP1 KITLG ADGRD1 UBL4B AKR1C4 PROX1 TESK1 GPR4 OPRL1 ARID5B AIRIM VOPP1 FJX1 COL6A5
BCHE MATN3 NTAQ1 LHX9 CIT ABCB10 GALNT14 PRKG2 CREG1 C1orf53 OR7G1 METRNL MARCHF3 PARVG CACNA1G MYOZ2 TMEM50B PAMR1 OPRM1 VANGL1 ACSL3 RAB6D COL4A3 TTN NMT2
TPD52 SHOX2 DEPTOR CASP9 MCUB SLC35D1 CNKSR3 WNT3 FZD8 SAMD5 CYP27C1 ATP6V0B CASQ2 ARSA OC90 RGMA GALM PDGFRL BMP5 LOC100129781 TNFAIP2 CACNA1C CREB3L3 ANKRD34C ASAP1
SLC17A6 ANKEF1 IL21R ZDHHC22 PLEKHG1 TM7SF2 MTOR CPNE7 PLS1 FAM86C1P ERG28 TNFAIP3 TAFA4 PLCG2 PLA2G15 CDH6 CELF2 STING1 CHRNA6 REEP5 RAB4A KIRREL3 PALM2AKAP2 CPLX3 PRXL2A
CHRNA4 SHISAL1 ADCY3 KCNK17 PRKCH STARD4 FAM20C CNTN4 ILDR2 E2F7 DBNDD1 PTPRJ CLMN SLC2A6 SEZ6L GSR CA12 PNPLA3 SPHAR FOXP2 TGOLN2 SLC7A8 EAF1 KCTD17 PDCL3P4
EXTL3 LYPD6B ZNF423 SLC22A3 FAM110A GRAMD2A OR3A2 ADPRHL1 RETREG1 ABHD12B SLC2A13 FLJ32790 OPN1MW RAB8B PYCR3 CRYGD RORA NR2F1 CARD11 HTR7 C2CD2 DEFA5 CHAC1 CASP7 GRIN2D
MEI1 AMOTL1 TRUB2 SOCS6 ZWINT SULF1 NEXN COL4A4 MYO1B LRRC66 PFKFB2 PITPNM1 RGS8 PCP4 DAPL1 EEF2KMT EME1 CTSC HCN4 GNL3 LRRC39 SYT9 PLOD1 SYNGR3 ENOX1
DIPK1B NEB TRPM4 RASD2 RGS3 LKAAEAR1 CHRNA2 CCBE1 PDCL3 CPSF3 PCOLCE2 THSD4 PLEKHA7 EGFEM1P GRIP2 NCSTN OSBPL5 BRINP1 PITPNC1 DMBX1 TTC38 RAD54B SLC27A4 GALNTL6 GABBR1
B3GLCT EFNA2 ADCYAP1 MTMR11 FAM86C2P SLITRK6 CFAP61 INPP4B ASCL2 ABTB3 SLC19A4P KIAA0825 COPS9 KCNA5 SYNDIG1L SLC35C1 DPYS OTUB2 TEX30 ENPP5 PTGES PSTPIP1 TMEM97 FBLN5 HMGCLL1
MIMS2 LYPD6 PCDHB6 COX6A2 MEF2A CYFIP2 CEACAM22P ABHD11 DQX1 CDADC1 FLJ38379 OPRK1 DHX36 LOC149351 RHOBTB1 DNAH5 TES VASH2 RASSF3 KCNQ3 GTF2IRD1 KDM7A-DT ATOH8 B4GALT6 LRRTM1
PDK3 ZNF404 ADCY8 PLEKHJ1 C8G VAV3 RAP1GDS1 SOX14 NXPH1 LRRN1 NLN KLHL13 CHPF2 XYLT2 QTGAL KIAA0232 ACTA1 RPEL1 LRRC49 UBE2H BDH2 FGF13 ROBO1 HDAC5 RTTN
RDH10 QPCTL SLC4A3 CASK VPS8 NRSN1 CLTCL1 FSTL4 MMP15 MEGF9 PCDHB5 CHRNA3 GPR161 PTPRM NUDT22 MED12L GAP43 SLC8A1 RGS19 CAPN13 RBBP9 MANEA GUCY1A1 ALKBH5 IDH1
PPFIBP1 EML4 SLC25A35 ZAP70 AGPAT2 CLGN OR7E156P VASN PDE5A TSPAN2 ELAPOR2 B3GNT2 IHH MAP4 N4BP3 ASIC4 ATP6AP2 CLINT1 ERO1A ST3GAL3 VGF HMGB3 DNER LILRB3 CNTNAP2
SIL1 NPL GSG1L EEA1 ARHGAP18 NRN1L CES5A FANCF ETFDH BSPRY BRI3 SUSD2 ENPP1 TOX2 KAZALD1 CPNE4 GPR85 PDIA6 IDI1 INSYN1 PIK3CD TMUB1 MAP1S WNT4 EPN3
ATP2A2 IRAG1 ITPR2 ADRA1D LRTM2 KCNK2 BAG4 ASPG RABAC1 CRYZ USP32 GATD3 ISG15 VWC2L MGC12916 EXTL2 CFAP92 NPTX2 NOG CMTR1 IFI27L1 WDR31 SMAP1 HTR7P1 HMGCS1
NXPH2 MAMDC2 ERGIC1 EYA4 SSR3 SNX10 PPM1E UNC5B-AS1 CCNB3 LEF1 PRMT6 ZFHX3 DNAAF5 OVOS1P SHD HCFC1R1 CALML3 RASAL2 RASL10B SLC25A40 PAM CTR9 GNL2 CTNND1 NMU
LYSMD4 DOLK SNX7 SUSD4 RASSF5 LMO7DN SYNRG ADARB2 TSPAN12 GPR68 PAQR9 BCL10 TENM4 CDCA5 SLX9 TTPAL MTCH2 SPAG4 DYNC1H1 EPHA8 ASPM DHX58 TGFBR1 PSMD8 ZNF710
ALG9 TUBG1 CEP70 SLC24A3 ADAMTS7 RELCH CPNE9 AGPAT1 ZMAT4 PCDHGA1 PHKB RPE65 PRSS23 CILK1 DNASE1L1 IFT57 ASB12 OR10A2 SPOCK2 ASMTL ACAT2 POLR1G ALKBH6 ATP10D INSYN2A
INPP5K CEP126 CENPN HGS FBXO15 ADM OXGR1 TMEM31 HACD3 PYY DEFB1 GAREM2 TRIM8 TTC27 STRIP2 LHFPL3 EHBP1 HERC2 KCNA4 PHACTR2 PEMT KATNAL1 FIGN SMPX DGKH
SULT2B1 ATP13A2 PCDHB10 COL25A1 SDR16C5 SEMA3E SRM ATP10A MIMS1 ALG11 CDH11 RSU1 CLCN7 SP5 STK24 ITSN2 PCDHB3 RHPN2 HARS1 DRD2 MSMO1 GPC1 LRRC55 PPP2CB COXFA4L3
FGF22 ANXA2 CCDC112 STUM ELMO1 DHX57 IGSF3 TANC1 HLA-DOB ANXA2P1 B3GNT7 SLC25A39 RASGRP3 TRNP1 FLJ21408 TBC1D8 ATP11C HDC EPS15L1 RBM19 ENGASE ANXA2P3 LOC100289361 ASF1A INPP5A
OPA3 GABRE KCNK13 TUBB3 UROS NECAB2 PARP8 SUMO3 RTN4RL1 SEC14L4 RELL2 USP35 DPP3 CHEK2 TRMT13 NR2F1-AS1 SLX9P1 DLEU7 ST8SIA4 OR7E36P SUOX BBS7 NOTCH2NLA RAB6A UQCC2
GALT STK35 UXS1 DTX2 OVCH1 FAM43B NDUFS1 ANKRD9 PANX3 MEX3B SIK3 SESTD1 MRPS15 ZNF449 MIR4435-2HG GDPD5 NALF2 LACC1 ITGA5 ZNF295-AS1 C10orf88 PRPSAP1 SRPK2 RAB39B MRPS35
TMEM108 MRPL34 FAM169A

Low expression (450):
CHCHD7, FOXP4, SPARCL1, MICU2, MGC72080, ZNF267, MTR, NPTX1, ETNK1, MYO7A, EIF3E, SNRPE, MMP16, RYR2, NNAT, TRAF3, GFRA2, CRYM, MAP2K5, PPM1M, CCDC149, NOS1, CYP26B1, CTBP2, RFC5,
GGPS1, PTGR1, MCF2L2, ESD, MIS18A, LXN, CYB5D1, AP1S2, CRIP3, GRPR, NAB1, ELF2, CCND2, TMEM74, KCNG1, TM6SF1, RFC3, MRPL33, PGBD3, LOC100128239, FBXO25, FAM13B, NPAS1, PRRT4, ERBB4,
CCDC47, MPPED2, CCZ1B, HS3ST4, TNIP3, ZNF677, KIDINS220, PLEKHO1, ALG13, RPS24, TNNC2, CYTH3, ITGB3BP, KRT10, CABP1, ZNF302, MED6, IGFBP4, CPLX2, SCN5A, CCZ1, FRG1, RPL27, WDPCP, H1-3,
SOWAHA, LIPT1, SNORD22, AP3M1, TWF2, ZNF426, CNIH4, RGN, RPL13AP3, PAX2, SIAH3, MARK3, PHACTR1, LYN, CLEC4G, MAF, MLLT10, CGRRF1, MAD1L1, NR4A2, CEP162, RPL39L, PIP5K1B, CNOT9, ERH,
GMCL2, NOL7, CARD16, DNMT3A, NAA35, C8orf34, HNRNPA1P33, EXT1, RPS27A, CDYL, RYK, DPY19L2P3, PPP1R1C, HBZ, TLE4, TMEM128, ZDHHC18, FAM228A, ZNF235, RBM12, GTPBP8, PENK, TMEM243, ZSCAN12, C17orf107,
SMG1P2, RPL35A, HERC4, PIAS1, SLC38A6, PABPC4, ITGA11, S100A7, MBL1P, IL27RA, STAC2, RFX3, DMAC1, DACH1, ABLIM1, AGO1, NFIB, SERTAD2, PNRC2, UTP23, RAD18, POFUT3, PDE1A, UBASH3B, TSLIG3C,
CCDC148, BAIAP2, LOC729973, SNORD81, KDM1A, NUP35, CTBP2P4, RPL10P1, KRABD4, SEC22A, NUMB, NOVA1, RPL23, RBBP7, FLJ38668, ERI1, SPTBN5, RPS20, PPIL6, ZNF711, GIT2, DCAF16, LAMP5, RPL22, STX2,
EXO5, ZC3H14, PALS2, PNOC, CNIH1, POLR2C, HACD2, ZFAS1, RPL4, ACAP2, NUPR2, FGF10, MEIS3, POLR2J, LINC00339, EBAG9, FBXW10B, EIF4E3, SLC49A3, NSL1, ZNF346, SNED1, FAM13A, GUCY2F, EIF2B3,
ZNF189, RPL39, RPL13AP6, CCNO, SMIM8, STK4, LIN54, RAPH1, PEG10, GCNT1, KCNK1, RPL30, SMG1, SULF2, PDXDC1, RPRD1B, HMCES, MPO, LGI2, JAK2, RPL6, CNR1, RAE1, PUDP, SORL1,
MYH9, CNPY3, RHOF, RPL13AP5, CEP78, NOXO1, ZNF563, GREB1, MGAT1, VLDLR-AS1, KIF27, PRPH, RPL10, SH3BP1, CD24, ISLR, SRSF10, LOC400684, LRRC2, PRKG1, HNRNPA2B1, ZSWIM7, RPL10A, C12orf57, EEF1AKMT2,
PLAG1, RPS7, KCTD20, TPT1P4, USP46-DT, SP4, CALML6, COX19, KLHL28, ORC5, PGM1, EPHB1, WFDC2, DNAJC3, SIRAL2, LINC02145, TSTD2, ST3GAL1, KBTBD11, CA5B, GTF2B, FAHD2A, DANCR, ZNF136, MED27,
DIPK2A, RPL28, ZBTB24, ANO1, SKP2, AFAP1, LOC644662, LARGE1, ADRA1A, TNFSF13B, SCML2, DAB2IP, TAS2R13, LSM3, CNTNAP3, KPNA5, DAB1, RIPOR2, GGTLC1, OBI1, HAPLN1, FGF20, TEKT2, TMEM200A, KCTD8,
LINC03124, BAIAP2-DT, GPHB5, PMS2P2, TLK2, DTX2P1-UPK3BP1-PMS2P11, COX20, SMIM1, CES3, EIF4B, EIF3F, CD6, UNC5D, LINC01341, RAD21, HGSNAT, RPSAP15, TCF4, SMG1P5, FAM228B, RPS17, ZNF793, ATP9B, VSIG8, CARD9,
H2BC4, METTL24, RPS14, STAMBPL1, ANKRD36C, PSMD14, FHL3, MICAL1, ITPRID2, SLITRK4, ZNF639, TMEM14B, EPB41L4A-AS1, CPVL, ADAM9, GOSR1, DZIP1, LOC643630, CDHR2, TPT1P9, PPP1R21, MPP7, CNOT6L, ZNF780B, CYGB,
FOXD2, GOLGA7B, RPS29, PRINS, DNAJC27, THSD7B, SERTAD4, PRH1, RPL21, POU2F2, ANKRD28, GAS5, LOC100190986, SMG1P7, RPL35, ZNF519, H2BC15, HAUS2, RPL17, RPL13AP20, ADGRV1, SAAL1, RPSAP9, HIVEP3, TOMM7,
FUT4, CCDC59, FLJ44635, PTTG2, HOPX, ZNF318, AP4B1, GOPC, HNRNPH1, ARHGAP4, RPS2P32, PRKAA2, RPLP0P2, RPL18AP3, ARIH1, SP8, PDSS1, RHOV, CRABP2, TRADD, BLOC1S5, LANCL3, NDUFS4, CDHR3, RPL29,
EIF1P3, SCGB3A1, IDNK, PDIA5, WNK4, TIMM9, BHLHE22, VHL, UNC13B, RPL11, ZNG1E, ZMYND10, GPD2, PTPRE, SNRPEP4, KCNH1, TSLIG1, RPS6KA3, DUSP5P1, LURAP1, S100P, STAG3L2, ZNF562, RPL10L, CD177,
POP5, ABCA11P, LAMC1, WFIKKN1, CCNH, WDR83OS, TNRC6C, PHTF2, PIGF, IAH1, GNA15, FIGNL2, TCF15, VAPA, ZNF395, KLHL1, TRMT44, MADCAM1, XYLT1, DUSP23, LOC285074, HTR1E, H2BC10, LOC100132261, RFTN1
